Organism: Gallus gallus
Source: Gene Ontology annotations
Aspect: cellular component
Evidence codes: IEA electronic annotation

Genes annotated directly (1):
- TGM3 (transglutaminase 3): located in, IEA

Genes annotated directly: is active in, IEA (5):
JAK1, JAK2, JAK3, MYD88, TIRAP

Further genes annotated to more specific terms (28):
- GNAS (GNAS complex locus)
- GNAI1 (G protein subunit alpha i1)
- GNG5 (G protein subunit gamma 5)
- GNG11 (G protein subunit gamma 11)
- GNAL (G protein subunit alpha L)
- GNB3 (G protein subunit beta 3)
- GNA11 (G protein subunit alpha 11)
- GNA12 (G protein subunit alpha 12)
- GNG12 (G protein subunit gamma 12)
- GNA13 (G protein subunit alpha 13)
- GNAT1 (G protein subunit alpha transducin 1)
- GNG7 (G protein subunit gamma 7)
- GNG4 (G protein subunit gamma 4)
- GNAO1 (G protein subunit alpha o1)
- GNAT3 (G protein subunit alpha transducin 3)
- GNG10 (G protein subunit gamma 10)
- GNG13 (G protein subunit gamma 13)
- GNAI3 (G protein subunit alpha i3)
- GNB4 (G protein subunit beta 4)
- GNB1 (G protein subunit beta 1)
- GNGT2 (G protein subunit gamma transducin 2)
- GNAI2 (G protein subunit alpha i2)
- GNG2 (G protein subunit gamma 2)
- GNAZ (G protein subunit alpha z)
- GNAQ (G protein subunit alpha q)
- GNB5 (G protein subunit beta 5)
- GNAT2 (G protein subunit alpha transducin 2)
- GNA14 (G protein subunit alpha 14)

GO term: extrinsic component of cytoplasmic side of plasma membrane
The component of a plasma membrane consisting of gene products and protein complexes that are loosely bound to its cytoplasmic surface, but not integrated into the hydrophobic region.
Identifier: GO:0031234
Synonyms: extrinsic to internal leaflet of plasma membrane; extrinsic to internal side of plasma membrane
Parent terms: is a extrinsic component of plasma membrane; part of cytoplasmic side of plasma membrane
Child terms with annotated genes: heterotrimeric G-protein complex (28)
